# E4F1 human tf ARCHS4 coexpression

Organism: Homo sapiens
Source: Enrichr library ARCHS4 TFs Coexp
Set type: genes whose expression correlates most with the named gene across public RNA-seq samples
Resource: http://amp.pharm.mssm.edu/archs4

Genes (299):
ABHD17A, ACAP3, ACIN1, ADAM15, AKAP8L, AKT1, AMDHD2, ANAPC2, ANKRD52, AP5Z1, ARFGAP1, ARHGAP4, ARHGDIA, ATAD3A, ATAD3B, ATG2A, ATP13A1, ATXN2L, AXIN1, BAG6, BOP1, BRD2, BRD9, BTBD2, CABIN1,
CACTIN, CAPN15, CCAR2, CDC37, CENPB, CEP131, CFAP410, CHERP, CHTF18, CIC, CIZ1, CLASRP, CLCN7, CLUH, CNOT3, CORO1B, CPSF1, CRACR2B, CSK, CSNK1G2, CTDP1, CUL9, CXXC1, DAPK3, DAZAP1,
DBNL, DCAF15, DDX11, DDX54, DENND4B, DGKQ, DGKZ, DHX34, DHX37, DHX38, DNM2, DOT1L, DPP7, DUS1L, DUS3L, DVL1, EDC4, EEF1D, EGLN2, EIF3G, EME2, EML3, ERF, FAAP100, FAM193B,
FASTK, FBF1, FBRS, FBRSL1, FBXL19, FBXL6, FBXW5, FLNA, FZR1, GAA, GAK, GCN1, GIGYF1, GLI4, GNB2, GRINA, GRK2, GTPBP6, HDAC10, HGS, HIP1R, HNRNPL, HSF1, IDUA, IKBKG,
IMPDH1, INO80E, INPPL1, INTS1, INTS11, IRF2BP1, KDM5C, KIFC2, KLF16, KLHL17, KMT2B, LEMD2, LENG8, LMF2, LRCH4, LRFN4, LRRC14, LRRC45, LZTR1, LZTS2, MAFK, MAN2C1, MAP2K2, MAP3K11, MAPK8IP3,
MAZ, MBD3, MBD6, MCRIP2, MED15, MED25, MIGA2, MINK1, MOGS, MROH1, MTA1, MTA2, MXD4, MYBBP1A, MYO9B, NACC1, NBEAL2, NCAPH2, NCLN, NDOR1, NELFB, NEURL4, NOC2L, NOP9, NPEPL1,
OGFOD2, OGFR, OPLAH, OPRPN, PCNX3, PES1, PFKL, PGAP6, PGGHG, PIDD1, PIEZO1, PIGQ, PILRB, PITPNM1, PKD1P1, PKN1, PLXNB2, POLD1, POLG, POLRMT, PPAN, PPAN-P2RY11, PPP1R12C, PPP1R16A, PPP1R9B,
PPP6R1, PPP6R2, PRKCSH, PRR12, PRR22, PRRC2A, PSMD3, PTBP1, PTGES2, PTOV1, PTPN23, RAB35, RABL6, RAVER1, RBM14, RBM42, RECQL4, REXO1, RGL2, RHBDL1, RHPN1, RNF126, RNF31, RNF40, RP11-1212A22.1,
RP11-958N24.1, RP4-583P15.15, RPS6KA4, RPUSD1, RTEL1, RTEL1-TNFRSF6B, SART1, SBF1, SBNO2, SCAF1, SCAP, SCRIB, SCYL1, SDF4, SELENOO, SEPTIN9, SETD1A, SF1, SF3A2, SGSM2, SGSM3, SGTA, SH2B1, SH3GLB2, SIN3B,
SKIC2, SLC25A10, SLC2A4RG, SLC38A10, SLC4A2, SLC75A1, SMARCD2, SMG5, SMPD4, SNAPC4, SNRNP70, SPATA2L, SREBF1, SRRM2, SRRT, SSBP4, SSH3, STK11, STRN4, SUPT5H, SYMPK, SYVN1, SZRD1, TAF1C, TAOK2,
TCIRG1, TELO2, TEPSIN, THOP1, TLX1, TMEM250, TMEM259, TMUB1, TNK2, TONSL, TOP3B, TP53I13, TRABD, TRAF7, TRAP1, TRIM11, TRIM28, TRMT2A, TRMT61A, TSC2, TSPAN4, TUBGCP6, TYK2, U2AF2, UBALD1,
ULK1, UPF1, USF2, USP19, VARS1, WASH2P, WASH6P, WDR6, WDR81, XAB2, XRCC3, ZBTB7B, ZC3H3, ZFTRAF1, ZMIZ2, ZNF316, ZNF335, ZNF512B, ZNF598, ZNF646, ZNF768, ZNF787, ZNF865, ZSWIM8
